Transcription factor: ZNF133 (zinc finger protein 133)
Species: Homo sapiens
Database: ChEA3 tissue library, colon
Content: genes co-expressed with the factor in samples of this tissue

Co-expressed genes (300):
ZNF337, CELF6, ZFP90, RP11-295P9.13, SERGEF, PGAM2, EIF4ENIF1, FAM161B, MRPS31P5, SERHL2, CCDC146, ACBD6, ZNF839, PHF24, RP11-726G1.1, TAS2R12P, RP11-1280N14.3, GNRHR, BMS1P2, LRRC37BP1, ANKRD18CP, SMURF2P1, AC000095.12, KLRA1P, STRIP1,
UBE2Q2P2, KIF28P, PARGP1, CR848007.2, NKX6-2, SAPCD1, KIAA1614, RP11-141C7.2, GJA9, BMS1P4, CEP164P1, GRM3, AGAP4, UHRF2P1, RP4-777O23.3, AGAP5, CASP8AP2, CAPN3, ALX3, OR7E126P, CCDC192, CCDC180, SLC16A6P1, RP13-512J5.1, FAM91A3P,
SCAMP1, RP13-33H18.1, ENPP7P4, CDH9, RP11-755J8.1, PARG, LINC00674, VPS11, RAB40A, BRD3OS, RP11-553K23.2, TEX21P, RP11-402G3.3, TDH, BP-2189O9.2, WEE2, RP11-50E11.2, RP11-146B14.1, SLC71A3P, CSPG4P11, FAM184A, BPIFB9P, FMO2, RP11-574K11.31, R3HDML,
RP11-106M3.2, CPLX3, ENPP7P1, KIZ, RP11-504P24.3, PA2G4P4, ADAM20P1, NPPA, OR7E13P, HSFY2, AC007875.2, RP11-340E6.1, CYP4F23P, AKR1C8, SPTLC1P1, RP11-23J9.7, ENPP7P2, HMGN2P27, OR7E38P, NUPR2, KCNK4, AC016582.2, PRIM2, FAM238A, RP11-55J15.2,
BMS1P12, PZP2P, AC068279.3, HMGB1P35, PRSS51, BMS1P3, ERLEC1P1, ZNF705EP, RPL13P6, CYP4F29P, RP5-1173I20.1, TRIM17, NUP210P3, RP11-17M15.2, CSNK1A1P1, KCNIP2, LINC03124, RP5-875O13.6, CSPG4P10, FAM86HP, C1QTNF3-AMACR, RPSAP41, AC009120.3, TTC36, RP11-98L12.2,
ENPP7P8, GLUD1P2, MRPS6P2, AC130709.1, ULK4P2, RP11-508N22.9, RP11-894J14.5, SPDYE18, PTCHD3P1, SSPOP, CTD-2547E10.6, OR2A1, BMS1P7, AC144568.4, PELI3, RPS21P4, RP5-937E21.8, RP11-119D9.4, NBPF5P, XX-FW81066F1.2, AC004381.8, PPP2R2D, SULT1A3, RP11-96C23.11, RP11-403I13.4,
CC2D2B, RP4-614O4.11, OR5BK1P, ZNF518A, GS1-259H13.13, KDM8, PDZK1P1, CD99P1, CTD-2313N18.7, PFN1P3, CTXN2, RP11-480I12.9, RP11-481A20.10, C5orf67, NR2E3, CLDN34, RP11-885B4.2, RP11-346J10.2, RP11-403I13.9, CSPG4P13, GPR79P, DEFB109B, ST3GAL1P1, RP11-266K4.1, PFN1P6,
PTP4A1P6, ENPP7P7, RFPL1, HMGN2P35, RP11-84A14.6, CCDC179, RP11-1396O13.1, ZBTB32, OR8T1P, AC090958.5, CTC-250P20.2, OR52H2P, PGBD4P3, FBP2, TRIM26BP, DEFB109D, MED28P7, AC213203.1, FAM187B2P, DEFB131A, FAM25BP, GLUD1P6, IFITM4P, HCG22, CTD-2207L17.1,
ZNF839P1, AC010547.9, HMGN2P47, COX7BP2, RP1-172N19.1, RIOX1, RP11-98J23.2, RP11-481L19.3, POMT1, RP11-157L3.6, RP11-303G3.6, RP3-465N24.5, CYP4F35P, HMGN2P38, RP11-369J21.13, DASS-23B5.1, ENPP7P3, RP13-210D15.4, GPR61, CTC-295J13.3, RP11-382B18.5, RP3-511B24.5, RP11-343C2.9, TRGV1, PFN1P4,
GIMD1, PPP1R2P1, ANTXRLP1, RP11-15B24.3, ZNF883, RP11-100G15.10, SPINK7, RP11-453E17.3, MOXD2P, AC010642.2, CLEC20A, MRPL35P3, ZNF512, RP11-262H14.11, AP005242.1, RP11-113D6.10, SYT16, AC005154.7, AC131097.4, GRIFIN, RP11-572F4.1, RP11-403P17.5, AC025263.3, RP11-702H23.2, RP11-113C12.4,
AC007228.8, NEURL4, OR5AH1P, TEX12, RP11-481L19.2, RP11-1221G12.2, RP11-433C9.3, CTNNA2, AP002884.2, DEFB109A, AGAP10P, RP11-74M13.5, RP11-496H1.1, PARP4P3, RP13-210D15.9, RP11-690I21.3, AGAP9, RP11-100G15.12, RP11-586K12.13, RAB28P5, UOX, AC018804.6, RP11-214K3.25, RP11-141C7.5, RP11-404P21.9,
BP-2171C21.2, RP11-12A20.11, SLC6A21P, OR52V1P, CYP4A26P, RBMY2EP, RP11-206L10.8, AC005779.2, RAB40AL, ATE1OSP, SUZ12P1, AC007283.4, RP11-1223D19.1, RP11-402G3.5, AC093724.2, BP-21264C1.1, RP11-495P10.10, UBE2L2, CEACAM20, SERTM2, RP11-434D12.1, METTL21EP, RP11-458D21.5, AC055876.1, FAM182B
